Organism: Homo sapiens
Source: Enrichr library Rummagene signatures
Set type: gene sets mined from supplementary tables of open-access papers
Resource: https://rummagene.com/

Labelled up (27):
ACLY, ACTA1, ADH1A, ADH1B, ADH1C, AK4, AK4P3, ANXA4, CRYAB, ELOVL6, FASN, GYS2, HLCS, HTRA4, LCN2, LEP, ME1, SCD, SDR16C5, SGCB, SLC11A1, SMPDL3A, SPP1, STMN2, THRSP,
TRARG1, TREH

Set: PMC4388518-pone.0122396.s004.xls-Bio UP-Homolog - Human Ens Gene ID
Study: PMC4388518
